# Treacher Collins syndrome

Organism: Homo sapiens
Source: Enrichr library Rare Diseases AutoRIF Gene Lists
Set type: genes associated with a disease
Resource: https://amp.pharm.mssm.edu/geneshot/

Genes (236):
COL4A3, POLG, DPT, SEMA3E, CUL3, CCNG1, CYP26B1, NRP2, ADRB2, KLF12, SLA, SIX6, RUNX2, NDP, HSD17B4, RARG, WDR43, FGF3, SLC6A7, FH, GNAS, HPCA, TXNL4A, IRF1, USH2A,
HP, TEF, C2, PTER, EIF4A3, POLR1A, SNRPN, ATP13A3, KY, EDN3, POMC, RAF1P1, CAD, NF2, NOLC1, FGF1, SRL, OMD, EGR1, MEF2C, DLX6, RPS28, ADM, RPS26, VWA1,
HES1, SNRPB, CAPS, CFP, CHAT, TRIO, PYGO2, CD44, EVC, CYP26A1, EVC2, NUCLEOLIN, SIX1, HOXA2, CLPP, WHRN, PRRX2, TGFB3, MOS, NKX3-2, OTX2, MAPK1, FGF8, KCNJ2, IL9,
NOL11, EYA1, GATA1, SP1, PLK1, CHD7, YY1, SOX9, CDH23, GPI, REN, DDX21, MTOR, EFTUD2, TBL1X, OCLN, TSR2, AGA, PCNA, DLX5, USH1C, NBN, PAFAH1B1, POU1F1, ATM,
NOP56, EPAS1, TFAP2A, TMC1, TWNK, IL4, ERAL1, DAO, PROP1, CEBPB, SHROOM3, FGFR4, CASP3, MSX2, RARA, CSF1R, GJB2, DHODH, TBX1, EDNRB, POLR3B, TP53, IL3, ROBO1, COL9A1,
COL2A1, POLE, BOLL, APAF1, CNBP, EDN1, SPARC, TCOF1, PITX1, UBC, SOX6, HIC2, CLRN1, HLA-DPB2, POLR1C, XXYLT1, WNT1, CASP9, RPS14, FAS, F2, C3, PAX3, SCD, POU3F4,
ANG, MYCN, RET, SEMA7A, STS, GJB6, ABO, PRRX1, CFI, COL11A1, CLPS, MAL, MYB, SIRPA, RARB, MTHFR, ABR, GBX2, PITX3, IL5, SNRPF, KIZ, KMT2D, KBTBD8, PITX2,
CD4, UMPS, LMBR1, GATA3, BCR, SF3B4, MSC, MYT1, VIP, HESX1, POLR1D, LRPPRC, IDE, UNG, PCDH15, TNF, SALL1, SOX10, HARS2, BMP2, ARC, QDPR, SHH, CAMK2A, CD1A,
NF1, KDM6A, CIB2, OFD1, WNT5B, HDHD2, SP3, LARS2, HMMR, POLR3A, CAST, EIF4EBP1, EDNRA, PTPN11, PIP, SNAI2, CARS1, DNAH5, PLCD3, GRIN1, HUWE1, SMARCB1, KIN, WFS1, RECK,
C5, BMPR2, ZSWIM6, TFAM, RPS19, GSC, PAM, MYH3, PDGFRB, VEGFA, CACNA1C
